# NONMMUG030117

Organism: Mus musculus
Source: miEAA, NPInter precursor

microRNAs (2):
- mmu-mir-208b
- mmu-mir-223
